# TRAFD1 (TRAF-type zinc finger domain containing 1)

Organism: Homo sapiens
Source: ChEA3 tissue library, liver
Content: genes co-expressed with the factor in samples of this tissue

Co-expressed genes (300):
RHOA PNMA1 CAP1 DOK1 SLC10A3 RNF24 MTPN MTMR2 APOBEC3C RPA1 ARL6IP5 PRMT2 GNPDA2 SEPTIN7 PHTF2 CAPZA1 HMGN4 RASA3 LRP12 BICD2 FAM24B YWHAZ ORAI2 ZC3HAV1L ARL6IP6
ARMCX6 CFAP45 KIAA0513 XPNPEP1 CDYL PCYOX1L PACC1 EMP3 ISY1 VCL ARL8B POLE3 DCK NIPAL3 KIF2A AC093616.4 MOB1A MKRN1 GPD2 UBASH3B RBM18 ELF4 GNL3L RNF6 PHF20
ACTB ZCCHC17 UIMC1 PLIN3 ARPC1B PRTFDC1 MSANTD3-TMEFF1 KCTD10 WFDC3 NAP1L1 UBL4A CATSPER1 PRIMPOL YWHAQ ATL1 IFI27L2 SKAP2 SLC44A2 KIF3C ANAPC5 ABI1 SNW1 PDCL TMEM50A LDAF1
NPTN YPEL5 CIDECP1 AP2M1 SLF1 OXTR TNFAIP8 IKBKE SH3TC2 GYG1 TMSB4X SMIM3 RAP1B MED20 TRAPPC2 B2M NEDD1 STARD3NL CORO1C C18orf54 MAP4K5 MITF PRELID3A CARD19 BARD1
RIT1 PKM RALB USP39 FOXJ2 OAZ1 VRK2 MSANTD3 CDC42SE2 TPM3 FIP1L1 GLIPR2 SUSD1 POC1B MAX PIP4K2A MACIR AGTRAP MBNL1 INKA2 RTN2 E2F3 DAB2 MZT1 SLFN12
RP11-550F7.1 PDCD10 WIPF1 LANCL3 NDRG3 PTGS1 PRR16 TBPL1 STX7 NEXN TM6SF1 ZNF346 HACD4 P2RY10 PTPRA SH3BGRL DUX4L37 SCLT1 AP3M2 RPA2 INKA1 RPAP3 C6orf62 MAPRE1 RAB33A
TLE4 SPACA9 SNPH ARHGAP18 GLA TRAPPC1 PRR5L SENP1 PHETA2 RNF4 CMTM1 TBC1D13 BIN2 LIMS1 SDAD1P1 SLC25A12 KLHL18 NT5C3A BEND6 AC006116.27 CDKN2AIP SEMA4D LOXL3 RAB11A ABCC4
BLZF1 GS1-124K5.12 PLEKHA8P1 PRKAR2B STX1A ZNF185 MCM6 SUMO3 ITM2A STK26 WDR44 MKRN2 FXYD5 PIP4P2 SCFD2 NT5M PIGS SNN SNAP23 DUX4L50 RECQL TBXAS1 DAPP1 MAPRE2 BBS7
C4orf46 JSRP1 ARPC5 SSX2IP DAZAP2 CYREN UBE2F SH3BGRL3 STRIP2 SLA2 RAP2B CHMP3 PKIA ACTR10 TPGS2 GRAP2 STMP1 ZNF365 STON2 TUBA4A PRKCD MCUB RP4-756H11.5 TMEM40 PHTF1
DDX11L1 AL356053.1 DNM3 CDK2AP1 TAGLN2 TNFSF4 SMOX PTPN12 NUP93 TECPR2 VDAC3 AP1S2 TMSB15B ILK VAMP4 RAB27B BANK1 E2F6P4 DYTN FAM81B RGS10 TRERF1 SIRAL1 APOBEC3D ASPHD2
CENPK NT5C3AP1 GP1BA CAPZA2 CETN4P NSF ARMC3 DIMT1 ARHGDIB CEP162 PRUNE1 IFT52 THAP11 H3-3A FNTB AC007906.1 LY6G5C RAB31 CLHC1 RPL23AP37 RAD1 STRAP ENKUR NDE1 CCL5
BRD3 PIK3CG MED12L RUFY1 POLR2M ARPC4 PRR29 RGS6 SAXO6 GNG11 TMEM185A PTP4A2P2 IRAG2 FERMT3 NRIP3 MEIS1 TMEM71 M1AP KCTD20 PTPRN CDH20 CD226 SMIM5 HNRNPLL AGBL5
